Malaria
Homo sapiens, Enrichr library Jensen DISEASES

Set type: genes associated with a disease
Resource: http://diseases.jensenlab.org/

Genes (26):
- ARHGAP20 (Rho GTPase activating protein 20)
- ASB17 (ankyrin repeat and SOCS box containing 17)
- ATP2B4 (ATPase plasma membrane Ca2+ transporting 4)
- C3orf70 (chromosome 3 open reading frame 70)
- CDH13 (cadherin 13)
- DDC (dopa decarboxylase)
- DIS3L2 (DIS3 like 3'-5' exoribonuclease 2)
- DKK2 (dickkopf Wnt signaling pathway inhibitor 2)
- HBB (hemoglobin subunit beta)
- HBD (hemoglobin subunit delta)
- HBE1 (hemoglobin subunit epsilon 1)
- HBG2 (hemoglobin subunit gamma 2)
- MARVELD3 (MARVEL domain containing 3)
- MAST2 (microtubule associated serine/threonine kinase 2)
- MMP26 (matrix metallopeptidase 26)
- NR1I2 (nuclear receptor subfamily 1 group I member 2)
- OR51E2 (olfactory receptor family 51 subfamily E member 2)
- OR51F1 (olfactory receptor family 51 subfamily F member 1)
- OR51V1 (olfactory receptor family 51 subfamily V member 1)
- POMGNT2 (protein O-linked mannose N-acetylglucosaminyltransferase 2 (beta 1,4-))
- RGS2 (regulator of G protein signaling 2)
- RPL10L (ribosomal protein L10 like)
- SLC24A3 (solute carrier family 24 member 3)
- SPATA3 (spermatogenesis associated 3)
- TMEM64 (transmembrane protein 64)
- ZNF804A (zinc finger protein 804A)
